# early phagosome (GO:0032009)

Organism: Caenorhabditis elegans
Source: WormEnrichr library Coexpression Predicted GO Cellular Component 2018
Set type: genes predicted for the term from their co-expression with genes already linked to it

Genes (146):
- aars-2 (Alanine--tRNA ligase, cytoplasmic)
- acly-1 (putative ATP-citrate synthase)
- acs-4 (long-chain-fatty-acid--CoA ligase)
- afd-1 (Afadin;FHA domain-containing protein;PDZ domain-containing protein)
- alx-1 (Apoptosis-linked gene 2-interacting protein X 1)
- ama-1 (DNA-directed RNA polymerase II subunit RPB1)
- apa-2 (AP-2 complex subunit alpha)
- arl-8 (ADP-ribosylation factor-like protein 8B)
- atf-7 (Transcription factor atf-7)
- atg-18 (Autophagy-related protein 18)
- atx-2 (Ataxin-2 homolog;Sm domain-containing protein)
- bath-43
- bath-44 (BTB domain-containing protein)
- C18B2.4 (GRAM domain-containing protein)
- C33A11.2 (Aa_trans domain-containing protein)
- cap-1 (F-actin-capping protein subunit alpha)
- car-1 (Protein LSM14 homolog car-1)
- cbp-1 (Protein cbp-1)
- ccz-1 (Vacuolar fusion protein CCZ1 homolog)
- cdc-14 (Tyrosine-protein phosphatase cdc-14)
- cdc-25.2 (M-phase inducer phosphatase;M-phase inducer phosphatase cdc-25.2)
- cdc-42 (Cell division control protein 42 homolog)
- cdc-48.1 (Transitional endoplasmic reticulum ATPase homolog 1)
- cdk-12 (Cyclin-dependent kinase 12)
- cebp-1 (CCAAT/enhancer-binding protein homolog 1)
- ced-1 (Cell death abnormality protein 1)
- cit-1.2 (Cyclin-T1.2)
- clic-1 (Clathrin light chain)
- cnt-2 (Arf-GAP with ANK repeat and PH domain-containing protein cnt-2)
- coh-1 (Rad21/Rec8-like protein C-terminal eukaryotic domain-containing protein;Rad21_Rec8 domain-containing protein)
- copb-2 (putative coatomer subunit beta')
- cpt-1 (carnitine O-palmitoyltransferase)
- csnk-1 (Casein kinase I gamma)
- cyld-1 (ubiquitinyl hydrolase 1)
- dab-1 (PID domain-containing protein)
- daf-1 (Cell surface receptor daf-1)
- daf-8 (Smad protein daf-8)
- dao-5 (Nucleolar protein dao-5)
- dlg-1 (Disks large homolog 1)
- dpy-21 (Lysine-specific demethylase 9)
- dpy-27 (Chromosome condensation protein dpy-27)
- drap-1 (Transcription factor CBF/NF-Y/archaeal histone domain-containing protein)
- dyn-1 (Dynamin)
- eat-20 (Abnormal pharyngeal pumping eat-20)
- efn-4 (Ephrin-4)
- egl-27 (Egg-laying defective protein 27;GATA-type domain-containing protein)
- ego-2 (BRO1 domain-containing protein)
- ehs-1 (Eps15 (endocytosis protein) Homologous Sequence)
- emb-30 (Abnormal embryogenesis protein 30)
- etr-1 (RRM domain-containing protein)
- F22G12.4 (ANK_REP_REGION domain-containing protein;FYVE-type domain-containing protein)
- fcho-1 (FCH domain only protein 2)
- fzr-1 (Fizzy-related protein homolog)
- gtbp-1 (Ras GTPase-activating protein-binding protein gtbp-1)
- hmp-1 (Alpha-catenin-like protein hmp-1;Vinculin)
- hpk-1 (Homeodomain-interacting protein kinase 1)
- hrpr-1 (RRM domain-containing protein)
- hsp-3 (Heat shock 70 kDa protein C)
- hxk-1 (Phosphotransferase)
- ippk-1 (Inositol-pentakisphosphate 2-kinase)
- jmjd-2 (Lysine-specific demethylase 4)
- klc-2 (Kinesin light chain)
- laf-1 (ATP-dependent RNA helicase laf-1)
- lat-1 (Latrophilin-like protein 1)
- let-526 (ARID domain-containing protein)
- let-711 (CCR4-NOT transcription complex subunit let-711)
- lgl-1 (Lethal giant larvae homologue 2 domain-containing protein)
- mbk-2 (Dual specificity tyrosine-phosphorylation-regulated kinase mbk-2)
- mig-2 (Ras-related C3 botulinum toxin substrate 1;Signal recognition particle protein)
- mmcm-1 (putative methylmalonyl-CoA mutase, mitochondrial)
- moc-1 (MoaB/Mog domain-containing protein)
- myrf-2 (Myelin regulatory factor homolog 2, N-terminal)
- nfx-1 (Transcriptional repressor NF-X1 homolog)
- nhl-2 (B box-type domain-containing protein)
- nipi-3 (Protein nipi-3)
- ntl-9 (CCR4-NOT transcription complex subunit 9)
- num-1 (Numb-related protein 1;PID domain-containing protein)
- pis-1 (PAX-interacting protein 1)
- plp-1 (Transcriptional activator plp-1)
- plst-1 (Calponin-homology (CH) domain-containing protein)
- plx-1 (Sema domain-containing protein)
- ppk-3 (1-phosphatidylinositol-3-phosphate 5-kinase)
- pptr-2 (Serine/threonine protein phosphatase 2A regulatory subunit)
- pqn-59 (Prion-like (glutamine/asparagine-rich) domain bearing protein pqn-59)
- ptc-1 (Protein patched homolog 1;SSD domain-containing protein)
- ptrn-1 (Patronin (microtubule-binding protein) homolog)
- rab-1 (RAB family)
- rab-11.1 (Ras-related protein rab-11.1)
- rab-14 (Ras-related protein Rab-14)
- rab-5 (small monomeric GTPase)
- rab-6.2 (Ras-related protein rab-6.2)
- rab-8 (Ras-related protein Rab-8A)
- ran-5 (RanBD1 domain-containing protein)
- rho-1 (Ras-like GTP-binding protein rhoA)
- rme-4 (UDENN domain-containing protein)
- rme-6 (Receptor-mediated endocytosis protein 6)
- rsks-1 (Ribosomal protein S6 kinase beta)
- sam-10 (Single-stranded DNA-binding protein homolog sam-10)
- sax-1 (Serine/threonine-protein kinase sax-1)
- sca-1 (Calcium-transporting ATPase)
- sec-16A.2 (Protein transport protein sec16)
- sel-5 (Serine/threonine-protein kinase sel-5)
- sel-8 (Protein lag-3)
- set-16 (PHD-type domain-containing protein)
- sgt-1 (SGTA homodimerization domain-containing protein)
- skn-1 (BZIP domain-containing protein;Protein skinhead-1)
- sli-1 (E3 ubiquitin-protein ligase CBL)
- sma-9 (Transcription factor sma-9)
- snrp-200 (U5 small nuclear ribonucleoprotein 200 kDa helicase)
- sor-1 (Sop-2-related protein 1)
- spk-1 (Serine/threonine-protein kinase spk-1)
- sqst-1 (ZZ-type domain-containing protein)
- src-1 (Tyrosine protein-kinase src-1)
- ssl-1 (Helicase ssl-1)
- sup-17 (Disintegrin and metalloproteinase domain-containing protein 10 homolog)
- sup-37 (C2H2-type domain-containing protein)
- swan-2 (WD_REPEATS_REGION domain-containing protein)
- tam-1 (RING-type domain-containing protein)
- tat-1 (Phospholipid-transporting ATPase tat-1)
- tat-5 (Phospholipid-transporting ATPase;putative phospholipid-transporting ATPase tat-5)
- ten-1 (EGF-like domain-containing protein;Teneurin-1;Tox-GHH domain-containing protein)
- tiar-1 (Cytotoxic granule-associated RNA binding protein tiar-1;RRM domain-containing protein)
- trpp-9 (Trafficking protein particle complex subunit 9)
- ubc-20 (UBC core domain-containing protein)
- ubxn-3 (UBX domain-containing protein 3)
- ulp-4 (Ubiquitin-like protease 4)
- unc-101 (AP-1 complex subunit mu-1-I;MHD domain-containing protein)
- unc-108 (Ras-related protein Rab-2)
- unc-51 (Serine/threonine-protein kinase unc-51)
- unc-60 (Actin-depolymerizing factor 2)
- unc-84 (Nuclear migration and anchoring protein unc-84)
- vab-1 (Ephrin receptor 1)
- vbh-1 (RNA helicase)
- vhp-1 (Tyrosine-protein phosphatase vhp-1;protein-tyrosine-phosphatase)
- vps-15 (non-specific serine/threonine protein kinase)
- vps-32.1 (Charged multivesicular body protein 4b)
- vps-35 (Vacuolar protein sorting-associated protein 35)
- W09D10.4 (Protein phosphatase)
- wip-1 (WH2 domain-containing protein)
- wnk-1 (Serine/threonine-protein kinase WNK)
- xpo-1 (Exportin-1 C-terminal domain-containing protein;Importin N-terminal domain-containing protein)
- Y82E9BR.14 (Glycolipid transfer protein domain-containing protein)
- zer-1 (Zyg eleven-related protein 1)
- zfp-1 (Zinc finger protein zfp-1)
- zip-9 (BZIP domain-containing protein)
- zyg-11 (Early embryogenesis protein zyg-11)
